# neuromast hair cell

Organism: Danio rerio
Source: Alliance of Genome Resources curated wild-type expression
Aspect: zebrafish anatomy

Neuromast hair cell is a hair cell that acts as a sensory receptor of the neuromast; it is morphologically polarized as a result of the relative position of the single kinocilium and the clusters of stereocilia on its apical surface.

Genes expressed here (49):
- dkk2 (dickkopf WNT signaling pathway inhibitor 2): (Hatching:Long-pec, RNA in situ) PMID:23891113
- etfa (electron transfer flavoprotein subunit alpha): (Larval:Days 7-13, immunohistochemistry) PMID:23785301
- cc2d2a (coiled-coil and C2 domain containing 2A): (Larval:Day 4, immunohistochemistry) PMID:25365995
- bdnf (brain derived neurotrophic factor): (Adult, immunohistochemistry) PMID:20162349; (Juvenile:Days 45-89, immunohistochemistry) PMID:20162349; 1 more
- lhfpl5b (LHFPL tetraspan subfamily member 5b): (Larval:Day 5, RNA in situ) PMID:32009898
- synj1 (synaptojanin 1): (Larval:Day 5, RT-PCR) PMID:19424431; (Larval:Day 4, RT-PCR) PMID:19424431
- ctbp2l (C-terminal binding protein 2, like): (Hatching:Long-pec, immunohistochemistry) PMID:21350006; (Pharyngula:Prim-15, immunohistochemistry) PMID:21350006; 6 more
- emx2 (empty spiracles homeobox 2): (Larval:Days 7-13, RNA-seq) PMID:32109392; (Larval:Day 6, RNA-seq) PMID:32109392; 2 more
- slc17a8 (solute carrier family 17 member 8): (Larval:Day 5, immunohistochemistry) PMID:18305245; (Larval:Day 5, immunohistochemistry) PMID:22875945; 1 more
- trpv4 (transient receptor potential cation channel, subfamily V, member 4): (Pharyngula:Prim-15, RNA in situ) PMID:17161658; (Adult, immunohistochemistry) PMID:21678526
- atf5b (activating transcription factor 5b): (Hatching:Long-pec, RNA in situ) PMID:32663618; (Larval:Protruding-mouth, RNA in situ) PMID:32663618; 1 more
- atoh1b (atonal bHLH transcription factor 1b): (Larval:Day 5, RNA in situ) PMID:30681411
- calm1b (calmodulin 1b): (Larval:Protruding-mouth, RNA in situ) PMID:35753015
- seta (SET nuclear proto-oncogene a): (Larval:Day 5, RNA in situ) PMID:27754889
- s100s (S100 calcium binding protein S): (Larval:Day 5, RNA in situ) PMID:18275604; (Larval:Day 4, RNA-seq) PMID:33377867
- dld (deltaD): (Larval:Day 5, RNA in situ) PMID:30681411
- smpx (small muscle protein X-linked): (Larval:Day 5, immunohistochemistry) PMID:38570547
- s100t (S100 calcium binding protein T): (Larval:Days 7-13, RNA-seq) PMID:32109392; (Larval:Day 6, RNA-seq) PMID:32109392; 2 more
- setb (SET nuclear proto-oncogene b): (Larval:Day 5, RNA in situ) PMID:27754889
- pvalb8 (parvalbumin 8): (Larval:Day 6, RNA-seq) PMID:32109392; (Larval:Day 4, RNA-seq) PMID:33377867; 1 more
- ctbp2a (C-terminal binding protein 2a): (Hatching:Long-pec, immunohistochemistry) PMID:21350006; (Larval:Day 5, immunohistochemistry) PMID:27292637; 1 more
- ift46 (intraflagellar transport 46 homolog (Chlamydomonas)): (Larval:Protruding-mouth, RNA in situ) PMID:25722189; (Larval:Day 4, RNA in situ) PMID:25722189
- anos1a (anosmin 1a): (Larval:Day 5, immunohistochemistry) PMID:18585376
- eya1 (EYA transcriptional coactivator and phosphatase 1): (Larval:Day 6, RNA-seq) PMID:32109392; (Larval:Days 7-13, RNA-seq) PMID:32109392
- fgf10a (fibroblast growth factor 10a): (Larval:Day 5, RNA in situ) PMID:27351484
- hcn1 (hyperpolarization activated cyclic nucleotide gated potassium channel 1): (Larval:Day 5, RT-PCR) PMID:21289170
- pcsk5a (proprotein convertase subtilisin/kexin type 5a): (Larval:Protruding-mouth, immunohistochemistry) PMID:20882679
- itga8 (integrin subunit alpha 8): (Larval:Protruding-mouth, immunohistochemistry) PMID:28883094; (Larval:Day 5, immunohistochemistry) PMID:28883094
- notch1a (notch receptor 1a): (Larval:Day 6, RNA-seq) PMID:32109392; (Larval:Days 7-13, RNA-seq) PMID:32109392
- pou4f3 (POU class 4 homeobox 3): (Larval:Days 7-13, RNA-seq) PMID:32109392; (Larval:Day 6, RNA-seq) PMID:32109392
- rltgr (RAMP-like triterpene glycoside receptor): (Larval:Day 4, immunohistochemistry) PMID:29044184; (Larval:Days 7-13, immunohistochemistry) PMID:29044184
- atoh1a (atonal bHLH transcription factor 1a): (Larval:Day 6, RNA-seq) PMID:32109392; (Hatching:Long-pec, RNA in situ) PMID:25600875; 4 more
- gmds (GDP-mannose 4,6-dehydratase): (Larval:Protruding-mouth, RNA in situ) PMID:41097001
- pdzd7a (PDZ domain containing 7a): (Larval:Day 5, immunohistochemistry) PMID:20440071
- clrn1 (clarin 1): (Larval:Protruding-mouth, immunohistochemistry) PMID:25365995; (Hatching:Long-pec, immunohistochemistry) PMID:25365995; 2 more
- cfap68 (cilia and flagella associated protein 68): (Larval:Protruding-mouth, RNA in situ) PMID:35753015
- wu:fb60e10 (wu:fb60e10): (Larval:Protruding-mouth, RNA in situ) PMID:22273551; (Larval:Day 5, RNA in situ) PMID:22273551
- tmc2b (transmembrane channel-like 2b): (Larval:Day 4, RNA in situ) PMID:25114259
- capgb (capping actin protein, gelsolin like b): (Larval:Protruding-mouth, RNA in situ) PMID:35753015
- cacna1da (calcium voltage-gated channel subunit alpha1 Da): (Larval:Day 4, immunohistochemistry) PMID:21350006; (Larval:Day 5, immunohistochemistry) PMID:27292637
- cldnb (claudin b): (Larval:Day 6, RNA-seq) PMID:32109392; (Larval:Days 7-13, RNA-seq) PMID:32109392
- fthl28 (ferritin, heavy polypeptide-like 28): (Larval:Day 5, RNA in situ) PMID:22273551
- fgf3 (fibroblast growth factor 3): (Larval:Day 5, RNA in situ) PMID:27351484
- kcnn1b (potassium calcium-activated channel subfamily N member 1b): (Adult, immunohistochemistry) PMID:24060674
- pcdh15a (protocadherin-related 15a): (Larval:Protruding-mouth, immunohistochemistry) PMID:25365995; (Larval:Day 5, immunohistochemistry) PMID:28883094; 1 more
- tomt (transmembrane O-methyltransferase): (Larval:Day 4, RNA in situ) PMID:28534737
- ntrk2b (neurotrophic tyrosine kinase, receptor, type 2b): (Juvenile:Days 45-89, immunohistochemistry) PMID:20162349; (Adult, immunohistochemistry) PMID:20162349
- tekt3 (tektin 3): (Larval:Day 5, RNA in situ) PMID:30681411; (Larval:Day 4, RNA-seq) PMID:33377867; 1 more
- myo6b (myosin VIb): (Larval:Days 7-13, RNA-seq) PMID:32109392; (Larval:Day 6, RNA-seq) PMID:32109392; 1 more

Identifier: ZFA:0009367
Synonyms: neuromast hair cells
Parent terms: is a hair cell; part of neuromast
